regulation of cellular catabolic process
Homo sapiens, Harmonizome dataset GO Biological Process Annotations 2023

Any process that modulates the frequency, rate or extent of the chemical reactions and pathways resulting in the breakdown of substances, carried out by individual cells. (Gene Ontology, GO_0031329)

Link: http://amigo.geneontology.org/amigo/term/GO_0031329
Set type: biological process
Association: gene-biological process associations from curated gene annotations
Measurement: association by literature curation

Genes (64):
- ABCB11 (ATP binding cassette subfamily B member 11)
- ABCD1 (ATP binding cassette subfamily D member 1)
- ABL1 (ABL proto-oncogene 1, non-receptor tyrosine kinase)
- ABL2 (ABL proto-oncogene 2, non-receptor tyrosine kinase)
- ACER2 (alkaline ceramidase 2)
- ATM (ATM serine/threonine kinase)
- BECN1 (beclin 1)
- BOK (BCL2 family apoptosis regulator BOK)
- C9orf72 (C9orf72-SMCR8 complex subunit)
- CISD2 (CDGSH iron sulfur domain 2)
- DAPK1 (death associated protein kinase 1)
- DAPK2 (death associated protein kinase 2)
- DAPK3 (death associated protein kinase 3)
- DCAF12 (DDB1 and CUL4 associated factor 12)
- DDIT3 (DNA damage inducible transcript 3)
- DEPP1 (DEPP autophagy regulator 1)
- DRAM1 (DNA damage regulated autophagy modulator 1)
- DRAM2 (DNA damage regulated autophagy modulator 2)
- EP300 (EP300 lysine acetyltransferase)
- FBXL2 (F-box and leucine rich repeat protein 2)
- GPR137 (G protein-coupled receptor 137)
- GPR137B (G protein-coupled receptor 137B)
- HDAC6 (histone deacetylase 6)
- HSPB1 (heat shock protein family B (small) member 1)
- IFI16 (interferon gamma inducible protein 16)
- ITPR1 (inositol 1,4,5-trisphosphate receptor type 1)
- KAT8 (lysine acetyltransferase 8)
- KEAP1 (kelch like ECH associated protein 1)
- LAMP3 (lysosome associated membrane protein 3)
- LONP2 (lon peptidase 2, peroxisomal)
- LRRK2 (leucine rich repeat kinase 2)
- MAPK15 (mitogen-activated protein kinase 15)
- MAPT (microtubule associated protein tau)
- MTCL2 (microtubule crosslinking factor 2)
- MTMR3 (myotubularin related protein 3)
- MTMR4 (myotubularin related protein 4)
- NUPR1 (nuclear protein 1, transcriptional regulator)
- OSBPL7 (oxysterol binding protein like 7)
- PIK3C3 (phosphatidylinositol 3-kinase catalytic subunit type 3)
- PIK3R2 (phosphoinositide-3-kinase regulatory subunit 2)
- PIK3R4 (phosphoinositide-3-kinase regulatory subunit 4)
- PIP4K2A (phosphatidylinositol-5-phosphate 4-kinase type 2 alpha)
- PIP4K2B (phosphatidylinositol-5-phosphate 4-kinase type 2 beta)
- PIP4K2C (phosphatidylinositol-5-phosphate 4-kinase type 2 gamma)
- PRKN (parkin RBR E3 ubiquitin protein ligase)
- PSAP (prosaposin)
- RAB39B (RAB39B, member RAS oncogene family)
- RAB8A (RAB8A, member RAS oncogene family)
- RMC1 (regulator of MON1-CCZ1)
- ROCK1 (Rho associated coiled-coil containing protein kinase 1)
- RPTOR (regulatory associated protein of MTOR complex 1)
- SMCR8 (SMCR8-C9orf72 complex subunit)
- TPCN2 (two pore segment channel 2)
- TRIB3 (tribbles pseudokinase 3)
- TYSND1 (trypsin like peroxisomal matrix peptidase 1)
- ULK3 (unc-51 like kinase 3)
- USP10 (ubiquitin specific peptidase 10)
- USP13 (ubiquitin specific peptidase 13)
- USP33 (ubiquitin specific peptidase 33)
- UVRAG (UV radiation resistance associated)
- VPS29 (VPS29 retromer complex component)
- WAC (WW domain containing adaptor with coiled-coil)
- WDR24 (WD repeat domain 24)
- WDR41 (WD repeat domain 41)
